# Microglia‐like cell, Brain

Organism: Homo sapiens
Source: CellMarker 2.0
Tissue: Brain
Condition: normal

Marker genes (2):
- LCP1 (lymphocyte cytosolic protein 1): experiment (PMID 35029059)
- ITGAM (integrin subunit alpha M): experiment (PMID 35029059)

Papers: Human neural cell type-specific extracellular vesicle proteome defines disease-related molecules associated with activated astrocytes in Alzheimer's disease brain. Journal of extracellular vesicles 2022 (PMID 35029059)
